Structure: vulval cell
Species: Caenorhabditis elegans
Database: WormBase anatomy annotations
Description: Hermaphrodite vulva
Identifier: WBbt:0004477
Parent terms: is a vulval syncytia precursor

Genes expressed here (34):
- alx-1 (Apoptosis-linked gene 2-interacting protein X 1): WBPaper00026869
- cdf-1 (Cation diffusion facilitator family protein 1;Zinc transporter 1): WBPaper00005255
- ceh-20 (Homeobox protein ceh-20): WBPaper00028766
- cki-2 (Cyclin-dependent kinase inhibitor domain-containing protein): WBPaper00034720
- cwn-2 (Protein Wnt-2): WBPaper00028436
- dab-1 (PID domain-containing protein): WBPaper00006219
- daf-12 (Nuclear hormone receptor HR3;Nuclear hormone receptor family member daf-12): WBPaper00004181
- ddb-1 (DNA damage-binding protein 1): WBPaper00028868
- dep-1 (Receptor-type tyrosine-protein phosphatase dep-1): WBPaper00025197
- dre-1 (F-box domain-containing protein;F-box protein dre-1): WBPaper00029151
- ect-2 (Protein ECT2): WBPaper00026774
- egl-17 (uncharacterized protein): WBPaper00003045
- egl-18 (Putative transcription factor egl-18): WBPaper00005609; WBPaper00006429
- eor-1 (C2H2-type domain-containing protein;Zinc finger protein): WBPaper00005344
- eor-2 (EOR-2): WBPaper00005344
- eps-8 (SAM domain-containing protein;SH3 domain-containing protein): WBPaper00027626
- gon-4 (GON-4-like protein): uncertain, WBPaper00004450
- let-765 (Protein strawberry notch homolog): WBPaper00036029
- lin-12 (lin-12/Notch intracellular domain): WBPaper00002277
- lin-17 (Frizzled-4): WBPaper00002543
- lin-36 (Protein lin-36): WBPaper00003632
- lst-5 (C2H2-type domain-containing protein): WBPaper00050572
- mir-84 (ncRNA): WBPaper00025025
- mom-2 (Protein mom-2): WBPaper00024383; WBPaper00028436
- nhr-57 (Nuclear hormone receptor family member nhr-57): WBPaper00056812
- pig-1 (Maternal embryonic leucine zipper kinase): uncertain, WBPaper00027680
- plx-1 (Sema domain-containing protein): WBPaper00005257; WBPaper00025240
- pry-1 (Axin-like protein pry-1): uncertain, WBPaper00005278
- sel-2 (Putative neurobeachin homolog): WBPaper00028987 | uncertain, WBPaper00005281
- sel-8 (Protein lag-3): uncertain, WBPaper00004207
- smp-1 (Sema domain-containing protein;Semaphorin-1A): WBPaper00025240
- sur-2 (Mediator of RNA polymerase II transcription subunit 23): WBPaper00002286
- vang-1 (Vang-like protein): WBPaper00032129
- W05B10.4 (Ras-associating domain-containing protein): WBPaper00005281
